Cell type: Smooth muscle cell, Embryonic heart
Species: Mus musculus
Database: CellMarker 2.0
Cell Ontology: CL:0000192
Papers: CARMN Is an Evolutionarily Conserved Smooth Muscle Cell-Specific LncRNA That Maintains Contractile Phenotype by Binding Myocardin. Circulation 2021 (PMID 34694145)
Tissue: Embryonic heart
Condition: normal

Marker genes (1):
- Acta2 (actin alpha 2, smooth muscle, aorta): experiment (PMID 34694145)
